Transcription factor: NR4A3 (nuclear receptor subfamily 4 group A member 3)
Species: Homo sapiens
Database: ChEA3 tissue library, breast
Content: genes co-expressed with the factor in samples of this tissue

Co-expressed genes (300):
CTD-2553L13.7, RD3, CXorf65, IL2RG, RP11-293G6__B.8, RP11-388G3.1, RP4-633H17.2, OR51M1, MESTP2, IGHV1-12, MKNK2P1, IGKV2-23, POTEA, IGHV1OR16-3, NCAPD2P1, SPA17P1, RP11-468N14.5, CHEK2P5, RP11-170L3.5, KRTAP2-5P, REXO1L4P, B3GNT2P1, RP1-281E18.1, RPS21P8, PABPC1P13,
OR3D1P, IGLV7-35, NPS, RP11-266I3.8, FAM90A7, GPR156, MED28P5, GU182357.6, RPS26P35, RPS27P12, IGKV2D-23, EFCAB8, AC009237.5, RPP40P1, ENPP7P14, RP11-956A19.1, RP11-635O16.1, RP11-32P22.1, CTD-2302A16.2, FAM90A21P, RP11-399L7.3, RP5-945F2.1, TAAR9, TUBB4BP4, RP11-502M1.1,
CFL1P2, RPS5P7, GFRA2, PYDC2, RP11-466F5.4, RP11-776A13.4, RP11-324J13.1, OR4A5, OR51G1, SETD6P1, HSPE1P19, OR9S24P, MAP1LC3P, RP11-56P9.5, YR211F11.2, BOD1L2, RP11-1053O12.1, SEMA6D, AC152010.1, PABPC1P12, CCNYL3, AL590762.11, RP11-72M10.7, CPLX3, RP11-1217F2.19,
RP11-96J19.1, EFHB, IGKV1D-22, TMEM100, CDH22, RP4-591B8.3, RP11-113C12.2, PCDH8P1, RP11-210H10__A.1, HOXA13, RP11-365H23.1, GM2AP1, RNF5P1, RP11-472G23.3, KRTAP13-4, CTSLP1, CCDC102A, KIR2DS5, RPL7L1P12, SMARCE1P4, RPL36AP35, RP11-1217F2.22, OR12D3, CTD-2272G21.2, RP11-216P16.7,
OR5M5P, GLULP3, RP11-1007J8.1, KB-288A10.17, HMGB3P14, RP11-15E1.6, CYP46A4P, HOXA11, AC006987.5, RP11-707M1.7, IGKV1-22, RP11-738O11.13, OSBPL9P1, CCDC28A-AS1, ARL2BPP6, RP1-241P17.7, AC007312.3, DRD5P2, RP11-361A21.3, BNIP3P36, KCNT1, SFTPC, RP11-392A14.9, MTCO3P10, RP11-94P14.1,
SLC10A6, MEMO1P4, HMGN2P39, DEFB113, RP11-107C10.1, OR8U3, NKX6-2, CELA2B, RP4-785G19.2, AP000351.3, OR5AM1P, RP11-754I20.1, TFPT, RPA2P3, RP11-496I2.4, METTL15P3, RPSAP10, GPRASP3P1, RP11-158D2.1, TEX36, AC090774.2, PDLIM1P2, RP11-197O8.1, EIF2S2P2, EGLN3P1,
IMPDH1P6, RP11-1109M24.12, RPL35AP21, RP11-735A19.3, AC004754.3, SLC25A6, AC002429.5, MTND5P6, TBX21, AC004987.9, CNN2P3, YBX2P1, RP5-1050K3.3, OR4K6P, MARCHF3, RP4-777G9.1, RP11-30P6.1, FUT7, BRD7P4, PDLIM1P3, RP11-152F13.10, ZNF45, MTND4LP7, LRIT1, AC006987.6,
SPTLC1P4, RP11-468N14.1, RP11-81A1.8, CFAP77, OFD1P17, UBL4B, TRAPPC2B, RP11-44F14.4, EGLN2, RP11-79C23.1, RP11-511I11.2, HS3ST5, RPL7L1P9, COLEC11, CNN2P2, RP11-626K17.5, FOXO4, KIR2DS1, KRT18P64, TRGVB, XTBD1P1, RP11-493E3.1, RP11-157L3.11, MTND4P4, AKAP8P1,
RPS4XP12, CASQ1, AC002366.3, AC128677.3, PABPC1P8, NPIPB1P, AL590763.16, SPMIP7, RP11-310H4.6, LHCGR, IFNA21, RP11-1217F2.21, SH2B1, OSTCP5, RP11-989E6.11, SYN1, RP11-466F5.3, RP11-5P18.10, TYRO3P, FAM151B, BORCS8P1, CDX4, OR7E62P, PCARE, LINC00328-2P,
AP1S2P1, TRMT112P3, OR2T11, DTX2P1, AC004022.8, SMARCE1P3, AC125634.1, KLF2P2, NFKBIA, SYT7, RP11-479A21.1, PIK3C2B, MTCYBP29, ALOX12P2, RP11-548K12.10, TSPYL6, MT1HL1, RP11-568G11.4, CFL1P3, FAM90A10, RP11-644F5.12, RP11-501C14.9, WDR75, KLHL26, RP11-548K12.3,
MTATP6P19, TRPV3, PAG1, RP11-29O6.2, ADAM21P1, KARS1P2, TYW1, ZP3RP, RGSL1, RAP1GAP, OR7E122P, FOLH1B, GRIA3, CEACAM22P, RP11-707O23.5, TSPAN10, RPL10AP5, ESRRA, RPL21P108, MTCYBP32, WBP11P1, RP11-192C21.3, RNF19B, SBDS, RP11-287F9.1,
SLC23A2, BAZ2A, RP11-822E23.6, GOLGA2P3Y, AL121578.7, MRPL22, MPP4, NDUFS5P2, ACKR2, OR5AP1P, IGLVIVOR22-1, RP5-1173I20.1, VN1R17P, RP13-36G14.3, SAMD7, CYP2T3P, RP11-366M4.14, RP11-582E3.4, KNOP1P5, NUDT1, RPSAP50, RP11-272P10.3, AF186192.5, RP11-56P9.10, FUT8
